Set: Multiple mitochondrial dysfunctions syndrome type 3 ORPHA:363424
Species: Homo sapiens
Database: Enrichr library Orphanet Augmented 2021
Set type: genes associated with a disease
Resource: http://www.orphadata.org/

Genes (101):
- AC016712
- AC073065
- AC141586
- AC156455
- ADGRD2 (adhesion G protein-coupled receptor D2)
- AMD1P4 (adenosylmethionine decarboxylase 1 pseudogene 4)
- AP006285
- AP4S1 (adaptor related protein complex 4 subunit sigma 1)
- AP5S1 (adaptor related protein complex 5 subunit sigma 1)
- ASB18 (ankyrin repeat and SOCS box containing 18)
- BNIP3P28 (BCL2 interacting protein 3 pseudogene 28)
- C12orf60 (chromosome 12 open reading frame 60)
- C15orf40 (chromosome 15 open reading frame 40)
- C2orf68 (chromosome 2 open reading frame 68)
- C2orf92 (chromosome 2 open reading frame 92)
- C4orf36 (chromosome 4 open reading frame 36)
- CA5A (carbonic anhydrase 5A)
- CCDC200 (coiled-coil domain containing 200)
- CCNB3P1 (cyclin B3 pseudogene 1)
- CFAP97D1 (CFAP97 domain containing 1)
- CHST12 (carbohydrate sulfotransferase 12)
- CICP27 (capicua transcriptional repressor pseudogene 27)
- CRX (cone-rod homeobox)
- CRYBB2P1 (crystallin beta B2 pseudogene 1)
- CYB5R5 (cytochrome b5 reductase 5 (putative))
- DLEU1 (deleted in lymphocytic leukemia 1)
- DMAC2L (distal membrane arm assembly component 2 like)
- DUSP28 (dual specificity phosphatase 28)
- EXOSC6 (exosome component 6)
- F2RL3 (F2R like thrombin or trypsin receptor 3)
- FAM241A (family with sequence similarity 241 member A)
- FEM1A (fem-1 homolog A)
- GADL1 (GAD like acidic amino acid decarboxylase 1)
- GALR1 (galanin receptor 1)
- GDPGP1 (GDP-D-glucose phosphorylase 1)
- GTF2IP7 (general transcription factor IIi pseudogene 7)
- HINFP (histone H4 transcription factor)
- HNRNPA1P54 (heterogeneous nuclear ribonucleoprotein A1 pseudogene 54)
- HTN1 (histatin 1)
- HYKK (hydroxylysine kinase)
- IBA57 (iron-sulfur cluster assembly factor IBA57)
- INO80C (INO80 complex subunit C)
- KCNA7 (potassium voltage-gated channel subfamily A member 7)
- KCNG4 (potassium voltage-gated channel modifier subfamily G member 4)
- KCNJ14 (potassium inwardly rectifying channel subfamily J member 14)
- KIR3DX1 (killer cell immunoglobulin like receptor, three Ig domains X1 (pseudogene))
- KLHL33 (kelch like family member 33)
- LRRC57 (leucine rich repeat containing 57)
- LYRM7 (LYR motif containing 7)
- MED9 (mediator complex subunit 9)
- METTL21A (methyltransferase 21A, HSPA lysine)
- MPV17L (MPV17 mitochondrial inner membrane protein like)
- MRPS17P1 (mitochondrial ribosomal protein S17 pseudogene 1)
- MTRFR (mitochondrial translation release factor in rescue)
- MYLK3 (myosin light chain kinase 3)
- NOPCHAP1 (NOP protein chaperone 1)
- NPFFR1 (neuropeptide FF receptor 1)
- NRDE2 (NRDE-2, necessary for RNA interference, domain containing)
- OLA1P3 (OLA1 pseudogene 3)
- OPA3 (outer mitochondrial membrane lipid metabolism regulator OPA3)
- OPRD1 (opioid receptor delta 1)
- OR7D2 (olfactory receptor family 7 subfamily D member 2)
- PCBD2 (pterin-4 alpha-carbinolamine dehydratase 2)
- PCDHB1 (protocadherin beta 1)
- PGBD4 (piggyBac transposable element derived 4)
- PPP5D1P (PPP5 tetratricopeptide repeat domain containing 1, pseudogene)
- PSMG4 (proteasome assembly chaperone 4)
- PSPN (persephin)
- PTCD1 (pentatricopeptide repeat domain 1)
- RBM22P2 (RNA binding motif protein 22 pseudogene 2)
- RPP14 (ribonuclease P/MRP subunit p14)
- RRP8 (ribosomal RNA processing 8)
- SAG (S-antigen visual arrestin)
- SCAND2P (SCAN domain containing 2 pseudogene)
- SCLY (selenocysteine lyase)
- SFXN2 (sideroflexin 2)
- SLC27A5 (solute carrier family 27 member 5)
- SLC35E3 (solute carrier family 35 member E3)
- SLC36A2 (solute carrier family 36 member 2)
- SPRYD4 (SPRY domain containing 4)
- TAF8 (TATA-box binding protein associated factor 8)
- TCEANC2 (transcription elongation factor A N-terminal and central domain containing 2)
- TCF23 (transcription factor 23)
- TMEM212 (transmembrane protein 212)
- TMEM213 (transmembrane protein 213)
- TMEM78 (transmembrane protein 78)
- TPH2 (tryptophan hydroxylase 2)
- TRIM72 (tripartite motif containing 72)
- USHBP1 (USH1 protein network component harmonin binding protein 1)
- VENTXP4 (VENT homeobox pseudogene 4)
- YWHAQP5 (YWHAQ pseudogene 5)
- ZBTB8B (zinc finger and BTB domain containing 8B)
- ZC3H11D (zinc finger CCCH-type containing 11D)
- ZNF26 (zinc finger protein 26)
- ZNF500 (zinc finger protein 500)
- ZNF554 (zinc finger protein 554)
- ZNF556 (zinc finger protein 556)
- ZNF557 (zinc finger protein 557)
- ZNF774 (zinc finger protein 774)
- ZNF8 (zinc finger protein 8)
- ZNF891 (zinc finger protein 891)
